# embryonic/larval fat body (part 2 of 2)

Organism: Drosophila melanogaster
Source: Alliance of Genome Resources curated wild-type expression

Fully developed fat body of the late embryo (from stage 17 onward) or the larva. It is a bilateral, multilobed organ that extends the length of the insect (Butterworth et al., 1965). It is one cell thick and between one and ten cells wide (Butterworth et al., 1965). Large holes and clefts form during stage 17, giving the fat body its definitive larval form (Campos-Ortega and Hartenstein, 1997).

Genes expressed here, continued:
- Rab32: (embryonic stage 16, RNA in situ); (embryonic stage 13, RNA in situ); 2 more
- Afg3l2: (embryonic stage 14, RNA in situ); (embryonic stage 13, RNA in situ); 2 more
- SPARC (Secreted protein, acidic, cysteine-rich): (larval stage, in situ reporter) PMID:30260959; (embryonic stage 17, immunohistochemistry) PMID:18445681; 7 more
- KdelR: (embryonic stage 16, RNA in situ); (embryonic stage 15, RNA in situ); 2 more
- RhoU: (embryonic stage 16, RNA in situ); (embryonic stage 13, RNA in situ); 2 more
- Aldh7A1: (embryonic stage 14, RNA in situ); (embryonic stage 16, RNA in situ); 2 more
- CG11123: (embryonic stage 16, RNA in situ); (embryonic stage 13, RNA in situ); 2 more
- CG6028: (embryonic stage 15, RNA in situ); (embryonic stage 13, RNA in situ); 2 more
- CG5254: (embryonic stage 14, RNA in situ); (embryonic stage 16, RNA in situ); 2 more
- l(2)s4199: (wandering third instar larval stage, in situ reporter)
- CG11151 (uncharacterized protein): (embryonic stage 14, RNA in situ); (embryonic stage 15, RNA in situ); 2 more
- Dyrk2: (embryonic stage 15, RNA in situ); (embryonic stage 14, RNA in situ); 2 more
- CG8738: (embryonic stage 16, RNA in situ); (embryonic stage 13, RNA in situ); 2 more
- Mur18B (Mucin related 18B): (third instar larval stage, RT-PCR) PMID:18725942
- Gyc76C (Guanylyl cyclase at 76C): (embryonic stage 13, RNA in situ) PMID:23213443
- Cyp4p2: (third instar larval stage, RNA in situ) PMID:19289821
- Sec24CD: (embryonic stage 16, RNA in situ); (embryonic stage 13, RNA in situ); 2 more
- nemy: (embryonic stage 16, RNA in situ); (embryonic stage 13, RNA in situ); 2 more
- CG8229: (embryonic stage 14, RNA in situ); (embryonic stage 16, RNA in situ); 2 more
- Npc2h: (embryonic stage 15, RNA in situ); (embryonic stage 13, RNA in situ); 2 more
- CG11134: (embryonic stage 15, RNA in situ); (embryonic stage 13, RNA in situ); 2 more
- Lsp1beta: (second instar larval stage, northern) PMID:6199241; (third instar larval stage, northern) PMID:6199241
- pdgy: (third instar larval stage, RT-PCR) PMID:22275878
- l(2)01482: (wandering third instar larval stage, in situ reporter)
- Tret1-1: (third instar larval stage, in situ reporter) PMID:26235423
- arg: (embryonic stage 15, RNA in situ); (embryonic stage 13, RNA in situ); 3 more
- Las: (embryonic stage 16, RNA in situ); (embryonic stage 15, RNA in situ); 2 more
- Tep2: (larval stage, RNA in situ) PMID:21063077
- Hr96: (late third instar larval stage, immunohistochemistry) PMID:16814731
- ppl: (late embryonic stage, RNA in situ) PMID:10556053; (embryonic stage 13, RNA in situ); 16 more
- LanA: (embryonic stage 17, RNA in situ) PMID:1425586; (embryonic stage 16, RNA in situ) PMID:1425586; 7 more
- MP1: (embryonic stage 14, RNA in situ); (embryonic stage 16, RNA in situ); 2 more
- Doa: (larval stage, western) PMID:11014821
- P58IPK: (embryonic stage 14, RNA in situ); (embryonic stage 16, RNA in situ); 2 more
- Eglp4: (embryonic stage 16, RNA in situ); (embryonic stage 14, RNA in situ); 2 more
- Prps: (embryonic stage 16, RNA in situ); (embryonic stage 14, RNA in situ); 2 more
- drk: (embryonic stage 14, RNA in situ); (embryonic stage 13, RNA in situ); 2 more
- CG30431: (embryonic stage 13, RNA in situ); (embryonic stage 16, RNA in situ); 2 more
- Srp68: (embryonic stage 13, RNA in situ); (embryonic stage 15, RNA in situ); 2 more
- bin3: (wandering third instar larval stage, in situ reporter)
- chk: (embryonic stage 14, RNA in situ); (embryonic stage 16, RNA in situ); 2 more
- Cyt-b5: (embryonic stage 14, RNA in situ); (larval stage, in situ reporter) PMID:8725239; 3 more
- GstS1: (embryonic stage 15, RNA in situ); (embryonic stage 16, RNA in situ); 2 more
- DNaseII: (embryonic stage 16, RNA in situ); (embryonic stage 13, RNA in situ); 2 more
- l(3)01029: (wandering third instar larval stage, in situ reporter)
- shn: (wandering third instar larval stage, in situ reporter)
- Pepck2: (embryonic stage 15, RNA in situ); (embryonic stage 13, RNA in situ); 2 more
- Col4a1: (embryonic stage 17, in situ reporter) PMID:2558050; (embryonic stage 15, RNA in situ); 9 more
- LanB1: (embryonic stage 13, RNA in situ) PMID:1425586; (embryonic stage 16, RNA in situ) PMID:1425586; 3 more
- P5cr-2: (embryonic stage 14, RNA in situ); (embryonic stage 13, RNA in situ); 2 more
- CG8036: (embryonic stage 14, RNA in situ); (embryonic stage 13, RNA in situ); 2 more
- prtp: (embryonic stage 16, RNA in situ); (embryonic stage 15, RNA in situ); 2 more
- v: (embryonic stage 15, RNA in situ); (embryonic stage 14, RNA in situ); 2 more
- noc: (embryonic stage 16, RNA in situ); (embryonic stage 14, RNA in situ); 2 more
- car: (embryonic stage 15, RNA in situ); (embryonic stage 16, RNA in situ); 2 more
- smid: (embryonic stage 16, RNA in situ); (embryonic stage 15, RNA in situ); 2 more
- Gbp1: (larval stage, RT-PCR) PMID:26928023; (larval stage, RT-PCR) PMID:22355724
- nmo: (wandering third instar larval stage, in situ reporter)
- Ugt317A1: (embryonic stage 13, RNA in situ); (embryonic stage 14, RNA in situ); 2 more
- Atf3 (Activating transcription factor 3): (wandering third instar larval stage, in situ reporter) PMID:22851689
- U3-55K: (embryonic stage 13, RNA in situ); (embryonic stage 14, RNA in situ); 2 more
- Hn: (third instar larval stage, protein expression) PMID:1417795; (embryonic stage 15, RNA in situ); 7 more
- RpS27A: (third instar larval stage, northern) PMID:8068011
- Scr: (early third instar larval stage, immunohistochemistry) PMID:24389064
- CG9444: (embryonic stage 13, RNA in situ); (embryonic stage 16, RNA in situ); 2 more
- bgm: (embryonic stage 14, RNA in situ); (embryonic stage 13, RNA in situ); 2 more
- glob1: (embryonic stage 16, RNA in situ); (embryonic stage 14, RNA in situ); 4 more
- Chc: (third instar larval stage, RNA in situ) PMID:19577664; (third instar larval stage, immunohistochemistry) PMID:19577664
- l(3)02104: (wandering third instar larval stage, in situ reporter)
- CG31775 (uncharacterized protein): (embryonic stage 13, RNA in situ); (embryonic stage 16, RNA in situ); 2 more
- Ubx: (larval stage, immunohistochemistry) PMID:12835385; (early third instar larval stage, in situ reporter) PMID:24389064; 1 more
- Atg13 (Autophagy-related 13): (larval stage, western) PMID:24419107
- sals: (larval stage, RNA in situ) PMID:18061565
- CG5989: (embryonic stage 16, RNA in situ); (embryonic stage 15, RNA in situ); 2 more
- CG15203: (embryonic stage 17, RNA in situ) PMID:18028914
- alpha-Est10: (wandering third instar larval stage, in situ reporter)
- mod(mdg4): (wandering third instar larval stage, in situ reporter)
- Cyp310a1: (embryonic stage 15, RNA in situ); (embryonic stage 15, RNA in situ) PMID:19289821; 13 more
- La: (embryonic stage 16, RNA in situ); (embryonic stage 14, RNA in situ); 2 more
- Glys: (embryonic stage 16, RNA in situ); (embryonic stage 13, RNA in situ); 2 more
- sud1: (third instar larval stage, RT-PCR) PMID:24550463
- shd: (third instar larval stage, RNA in situ) PMID:19289821
- CG7458 (uncharacterized protein): (embryonic stage 15, RNA in situ); (embryonic stage 16, RNA in situ); 2 more
- Eip93F (Ecdysone-induced protein 93F): (prepupal stage P4(ii), northern) PMID:7556910
- CG5958: (embryonic stage 13, RNA in situ); (embryonic stage 16, RNA in situ); 2 more
- l(3)j11B2: (wandering third instar larval stage, in situ reporter)
- Lsd-2: (embryonic stage 17, RNA in situ) PMID:12676093; (embryonic stage 16, RNA in situ) PMID:12676093; 9 more
- ClC-b: (larval stage, in situ reporter) PMID:28579255
- CG3224: (embryonic stage 15, RNA in situ); (embryonic stage 14, RNA in situ); 2 more
- AkhR: (larval stage, in situ reporter) PMID:35245460; (embryonic stage 16, RNA in situ) PMID:17488184; 2 more
- ScpX: (embryonic stage 15, RNA in situ); (embryonic stage 13, RNA in situ); 2 more
- CG34166: (embryonic stage 13, RNA in situ); (embryonic stage 14, RNA in situ); 2 more
- Got2: (embryonic stage 14, RNA in situ); (embryonic stage 13, RNA in situ); 2 more
- DhpD: (embryonic stage 15, RNA in situ); (embryonic stage 14, RNA in situ); 2 more
- nudC: (embryonic stage 14, RNA in situ); (embryonic stage 13, RNA in situ); 2 more
- ACC: (third instar larval stage, immunohistochemistry) PMID:22956916
- cv-d: (embryonic stage 13, RNA in situ); (embryonic stage 16, RNA in situ); 3 more
- PH4alphaEFB: (embryonic stage 15, RNA in situ); (embryonic stage 14, RNA in situ); 2 more
- EcR (Ecdysone receptor): (prepupal stage, immunohistochemistry) PMID:8324824
- smo (smoothened): (third instar larval stage, RT-PCR) PMID:16399502
- Sgs3: (third instar larval stage, RT-PCR) PMID:18725942
- RnrS (Ribonucleoside diphosphate reductase small subunit): (embryonic stage 15, RNA in situ); (embryonic stage 14, RNA in situ); 2 more
- CG3829: (wandering third instar larval stage, RNA in situ) PMID:21948708; (embryonic stage 13, RNA in situ); 4 more
- nec: (larval stage, immunohistochemistry) PMID:19557185; (larval stage, RNA in situ) PMID:19557185
- udd: (embryonic stage 14, RNA in situ); (embryonic stage 16, RNA in situ); 2 more
- bru1: (embryonic stage 14, RNA in situ); (embryonic stage 16, RNA in situ); 2 more
- path: (late third instar larval stage, in situ reporter) PMID:12324947; (third instar larval stage, in situ reporter) PMID:20698983
- Ugt36D1: (embryonic stage 13, RNA in situ); (embryonic stage 16, RNA in situ); 2 more
- CG15117: (embryonic stage 14, RNA in situ); (embryonic stage 13, RNA in situ); 2 more
- Muc26B: (third instar larval stage, RT-PCR) PMID:18725942
- r-l: (embryonic stage 13, RNA in situ); (embryonic stage 14, RNA in situ); 2 more
- crc: (larval stage, in situ reporter) PMID:19690063
- Prat: (embryonic stage 14, RNA in situ); (embryonic stage 15, RNA in situ); 2 more
- Idgf4: (larval stage, transcript expression) PMID:9847235; (embryonic stage 13, RNA in situ); 4 more
- dimm: (third instar larval stage, in situ reporter) PMID:12642483; (larval stage, in situ reporter) PMID:10924469
- Mi-2: (wandering third instar larval stage, in situ reporter)
- Atg1: (larval stage, western) PMID:24419107
- Lgr4: (wandering third instar larval stage, RT-PCR) PMID:25064813
- swm: (third instar larval stage, RNA in situ) PMID:18245841
- Sirup: (embryonic stage 14, RNA in situ); (embryonic stage 13, RNA in situ); 2 more
- yip2: (embryonic stage 16, RNA in situ); (embryonic stage 15, RNA in situ); 2 more
- AdamTS-A: (third instar larval stage, RNA in situ) PMID:28760813; (third instar larval stage, in situ reporter) PMID:28760813
- Tsp96F: (embryonic stage 15, RNA in situ); (embryonic stage 14, RNA in situ); 2 more
- tim: (larval stage, in situ reporter) PMID:10842219
- cuc: (wandering third instar larval stage, in situ reporter)
- Dfd: (early third instar larval stage, immunohistochemistry) PMID:24389064
- Gbp2: (embryonic stage 14, RNA in situ); (embryonic stage 13, RNA in situ); 4 more
- CrebA: (third instar larval stage, nuclease protection assay) PMID:1532159
- Gtpx: (embryonic stage 15, RNA in situ) PMID:12715897; (embryonic stage 16, RNA in situ) PMID:12715897; 2 more
- Xpd: (third instar larval stage, immunohistochemistry) PMID:10198066
- P5CS: (embryonic stage 15, RNA in situ); (embryonic stage 14, RNA in situ); 2 more
- IBIN: (larval stage, RT-PCR) PMID:30633769
- ergic53: (embryonic stage 15, RNA in situ); (embryonic stage 13, RNA in situ); 2 more
- IM33: (embryonic stage 14, RNA in situ); (embryonic stage 13, RNA in situ); 2 more
- SCaMC: (third instar larval stage, RNA in situ)
- Prx2: (embryonic stage 16, RNA in situ); (embryonic stage 14, RNA in situ); 2 more
- mdu: (third instar larval stage, RT-PCR) PMID:17511883
- Lsp1alpha: (second instar larval stage, northern) PMID:6199241; (third instar larval stage, northern) PMID:6199241
- CG5114: (embryonic stage 13, RNA in situ); (embryonic stage 16, RNA in situ); 2 more
- Hnf4: (embryonic stage 14, RNA in situ) PMID:8440243; (wandering third instar larval stage, immunohistochemistry) PMID:19254568; 1 more
- l(3)07882: (embryonic stage 14, RNA in situ); (embryonic stage 15, RNA in situ); 2 more
- AhcyL2: (embryonic stage 14, RNA in situ); (embryonic stage 15, RNA in situ); 2 more
- Plod: (embryonic stage 13, RNA in situ) PMID:21111816; (embryonic stage 13, RNA in situ); 13 more
- atos: (embryonic stage 14, RNA in situ); (embryonic stage 16, RNA in situ); 2 more
- nop5: (embryonic stage 14, RNA in situ); (embryonic stage 15, RNA in situ); 2 more
- Elal: (embryonic stage 16, RNA in situ); (embryonic stage 13, RNA in situ); 2 more
- alphaTub84B: (larval stage, in situ reporter) PMID:29127204
- anchor: (embryonic stage 16, RNA in situ); (embryonic stage 15, RNA in situ); 2 more
- ltl: (embryonic stage 13, RNA in situ); (embryonic stage 15, RNA in situ); 3 more
- CG18549: (embryonic stage 13, RNA in situ); (embryonic stage 15, RNA in situ); 2 more
- GstE12: (embryonic stage 16, RNA in situ); (embryonic stage 15, RNA in situ); 2 more
- Gfat2: (embryonic stage 14, RNA in situ); (embryonic stage 13, RNA in situ); 2 more
- w: (larval stage, transcript expression) PMID:18310115
- galla-1: (wandering third instar larval stage, in situ reporter)
- l(2)09851: (embryonic stage 13, RNA in situ); (embryonic stage 15, RNA in situ); 2 more
- Gbp3: (larval stage, RT-PCR) PMID:22355724
- PGRP-LF: (larval stage, immunohistochemistry) PMID:18474356
- CG42586: (embryonic stage 16, RNA in situ); (embryonic stage 14, RNA in situ); 2 more
- CG7299: (embryonic stage 16, RNA in situ); (embryonic stage 13, RNA in situ); 2 more
- l(2)gl: (larval stage, western) PMID:12222562
- CG14275: (embryonic stage 16, RNA in situ); (embryonic stage 15, RNA in situ); 2 more
- peng: (embryonic stage 15, RNA in situ); (embryonic stage 14, RNA in situ); 2 more
- Hr3: (prepupal stage P2, immunohistochemistry) PMID:9165123; (prepupal stage P1, immunohistochemistry) PMID:9165123
- Oat: (embryonic stage 15, RNA in situ); (embryonic stage 13, RNA in situ); 2 more
- CG9300: (embryonic stage 13, RNA in situ); (embryonic stage 16, RNA in situ); 2 more
- Itpr: (wandering third instar larval stage, in situ reporter)
- svp (seven up): (wandering third instar larval stage, in situ reporter); (embryonic stage 14, RNA in situ); 3 more
- Acbp2: (embryonic stage 16, RNA in situ); (embryonic stage 15, RNA in situ); 2 more
- l(3)03076: (wandering third instar larval stage, in situ reporter)
- Ide: (third instar larval stage, in situ reporter) PMID:24430872; (third instar larval stage, RT-PCR) PMID:24430872
- Idgf1: (embryonic stage, RNA in situ) PMID:9847235; (larval stage, RNA in situ) PMID:9847235
- Nepl11: (embryonic stage 13, RNA in situ); (embryonic stage 14, RNA in situ); 2 more
- bmm: (third instar larval stage, RNA in situ) PMID:16054079
- amn: (wandering third instar larval stage, in situ reporter) PMID:16182526
- Pebp1: (larval stage, western) PMID:19309003
- GNBP2: (embryonic stage 16, RNA in situ); (embryonic stage 15, RNA in situ); 2 more
- caps (capricious): (wandering third instar larval stage, in situ reporter)
- CaBP1: (embryonic stage 14, RNA in situ); (embryonic stage 15, RNA in situ); 2 more
- Cat: (embryonic stage 13, RNA in situ); (embryonic stage 15, RNA in situ); 2 more
- l(3)mbt (lethal (3) malignant brain tumor): (third instar larval stage, RNA in situ) PMID:8555106
- vkg (viking): (embryonic stage 16, RNA in situ); (embryonic stage 16, RNA in situ) PMID:9370260; 6 more
- pnt: (wandering third instar larval stage, in situ reporter)
- CG8665: (embryonic stage 13, RNA in situ); (embryonic stage 15, RNA in situ); 2 more
- spri: (wandering third instar larval stage, in situ reporter)
- CG33144: (embryonic stage 16, RNA in situ); (embryonic stage 14, RNA in situ); 2 more
- DENR: (larval stage, RT-PCR) PMID:25043021
- lectin-37Da: (larval stage, RT-PCR) PMID:16475980
- Odc1: (embryonic stage 16, RNA in situ); (embryonic stage 15, RNA in situ); 2 more
- Apoltp: (embryonic stage 16, RNA in situ); (wandering third instar larval stage, immunohistochemistry) PMID:26121667; 4 more
- CG3246: (embryonic stage 13, RNA in situ); (embryonic stage 14, RNA in situ); 2 more
- crp (cropped): (wandering third instar larval stage, in situ reporter); (larval stage, immunohistochemistry) PMID:25888431; 1 more
- CG2233: (embryonic stage 16, RNA in situ); (embryonic stage 13, RNA in situ); 2 more
- Dhpr: (embryonic stage 13, RNA in situ); (embryonic stage 16, RNA in situ); 2 more
- Cyp12d1-d: (third instar larval stage, RNA in situ) PMID:19289821
- Swim: (larval stage, RT-PCR) PMID:22203956
- CG31221: (embryonic stage 13, RNA in situ); (embryonic stage 14, RNA in situ); 2 more
- Duox (Dual oxidase): (embryonic stage 16, in situ reporter) PMID:8001779
- Sec22: (embryonic stage 14, RNA in situ); (embryonic stage 13, RNA in situ); 2 more
- CG14629 (uncharacterized protein): (embryonic stage 15, RNA in situ); (embryonic stage 13, RNA in situ); 2 more
- mei-W68 (meiotic W68): (wandering third instar larval stage, in situ reporter)
- par-1: (wandering third instar larval stage, in situ reporter)
- sel: (embryonic stage 13, RNA in situ); (embryonic stage 15, RNA in situ); 2 more
- Snp: (embryonic stage 16, RNA in situ); (embryonic stage 13, RNA in situ); 2 more
- l(3)j2C3: (wandering third instar larval stage, in situ reporter)
- mnd (minidiscs): (third instar larval stage, northern) PMID:10727855; (embryonic stage 15, RNA in situ); 3 more
- Sply: (embryonic stage 13, RNA in situ); (embryonic stage 14, RNA in situ); 2 more
- Herp: (wandering third instar larval stage, in situ reporter)
- Tm1: (wandering third instar larval stage, in situ reporter)
- Trl: (third instar larval stage, immunohistochemistry) PMID:28058687
- CG6415: (embryonic stage 15, RNA in situ); (embryonic stage 13, RNA in situ); 2 more
- abd-A: (larval stage, immunohistochemistry) PMID:12835385; (early third instar larval stage, in situ reporter) PMID:24389064
- l(3)j1B8: (wandering third instar larval stage, in situ reporter)
- Cyp12d1-p: (third instar larval stage, RNA in situ) PMID:19289821
- Cyp4e3: (third instar larval stage, RNA in situ) PMID:19289821
- apolpp: (larval stage, in situ reporter) PMID:20685986; (larval stage, in situ reporter) PMID:22844248; 6 more
- coil: (larval stage, immunohistochemistry) PMID:19158395
- fbp: (embryonic stage 16, RNA in situ); (embryonic stage 13, RNA in situ); 2 more
- Naa20A: (embryonic stage 14, RNA in situ); (embryonic stage 15, RNA in situ); 2 more
- PNPase: (embryonic stage 16, RNA in situ); (embryonic stage 13, RNA in situ); 2 more
- Mondo: (embryonic stage 16, RNA in situ) PMID:11404084
- CG34376: (embryonic stage 15, RNA in situ); (embryonic stage 14, RNA in situ); 2 more
- gbb: (larval stage, RT-PCR) PMID:19914231
- Kr: (prepupal stage, in situ reporter) PMID:10704882; (third instar larval stage, in situ reporter) PMID:10704882
- hll: (embryonic stage 17, RNA in situ) PMID:8816799
- dsb: (third instar - uncleared gut stage, RNA in situ) PMID:21948708; (third instar - cleared gut stage, RNA in situ) PMID:21948708; 1 more
- lin-52: (third instar larval stage, RNA in situ) PMID:22178095; (third instar larval stage, RT-PCR) PMID:22178095
- Fdh: (embryonic stage 14, RNA in situ); (embryonic stage 15, RNA in situ); 2 more
- Elp3: (embryonic stage 16, RNA in situ); (embryonic stage 15, RNA in situ); 2 more
- CG42788: (embryonic stage 16, RNA in situ); (embryonic stage 14, RNA in situ); 2 more
- mst: (larval stage, northern) PMID:9520435
- Stt3B: (embryonic stage 15, RNA in situ); (embryonic stage 14, RNA in situ); 2 more
- fok: (embryonic stage 15, RNA in situ); (embryonic stage 13, RNA in situ); 2 more
- SPE: (embryonic stage 14, RNA in situ); (embryonic stage 15, RNA in situ); 2 more
- CG6870: (embryonic stage 14, RNA in situ); (embryonic stage 15, RNA in situ); 2 more
- CG8010: (embryonic stage 13, RNA in situ); (embryonic stage 16, RNA in situ); 2 more
- Mcad: (embryonic stage 13, RNA in situ); (embryonic stage 14, RNA in situ); 2 more
- RpL40: (third instar larval stage, northern) PMID:1381584
- E(spl)mbeta-HLH: (embryonic stage 15, RNA in situ); (embryonic stage 13, RNA in situ); 2 more
- Ilp8: (third instar larval stage, in situ reporter) PMID:22556250
- CG5850: (embryonic stage 15, RNA in situ); (embryonic stage 14, RNA in situ); 2 more
- lilli: (wandering third instar larval stage, in situ reporter)
- dl: (larval stage, northern) PMID:10072776
- Acsl (Acyl-CoA synthetase long-chain): (wandering third instar larval stage, in situ reporter)
- Mtpbeta: (embryonic stage 16, RNA in situ); (embryonic stage 13, RNA in situ); 2 more
- Lsp2: (wandering third instar larval stage, in situ reporter) PMID:26020940; (wandering third instar larval stage, in situ reporter) PMID:24945818; 5 more
- prc: (larval stage, immunohistochemistry) PMID:23874219; (first instar larval stage, in situ reporter) PMID:23874219

Identifier: FBbt:00001704
Synonyms: larval fat body; larval fatbody
Parent terms: is a fat body; is a somatic trunk mesoderm derivative; part of larval adipose system
